# Neutrophil:Kidney

Organism: Homo sapiens
Source: Enrichr library CellMarker Augmented 2021
Set type: marker genes of a cell type
Resource: http://biocc.hrbmu.edu.cn/CellMarker/

Genes (80):
IGSF6, GCA, S100A11, IL1R2, TYROBP, FPR2, BASP1, ORM1, TNFAIP6, MCEMP1, PELI1, KCNJ15, QPCT, OSM, LST1, G0S2, SDCBP, MMP9, RGS2, FOS, ADM, CLEC4E, TREM1, SAT1, CMTM2,
PROK2, CEBPB, VNN2, CDA, CXCR1, ST20, TGM3, BCL2A1, DRC1, CXCR2, S100A9, CSF3R, PHOSPHO1, ABHD5, C3orf86P, NCF1, HCAR3, CXCL1, ROPN1L, S100A12, ARG1, FPR1, ALPL, MSRB1, CLEC4D,
USP10, S100A8, AQP9, DGAT2, FTL, SOD2, PTGS2, BTNL8, CXCL8, SELL, MNDA, ADGRG3, HCAR2, PI3, ANP32A, IFITM2, PADI4, MXD1, NFE4, SLC25A37, FCGR3B, IL1RN, CLC, LRG1, KRT23,
PGLYRP1, S100P, TNFRSF10C, ANXA3, NAMPT
